GO term: phosphoglycolate phosphatase activity
Species: Arabidopsis thaliana
Database: Gene Ontology annotations
Description: Catalysis of the reaction: 2-phosphoglycolate + H2O = glycolate + phosphate.
Identifier: GO:0008967
Parent terms: is a phosphatase activity
Aspect: molecular function
Evidence codes: IEA electronic annotation; IMP mutant phenotype

Genes annotated directly (3):
- AT5G36790 (Haloacid dehalogenase-like hydrolase (HAD) superfamily protein): enables, IEA
- PGLP1 (2-phosphoglycolate phosphatase 1): enables, IMP PMID:17478634; IEA
- PGLP2 (2-phosphoglycolate phosphatase 2): enables, IEA
